microRNA set: BRPF3
Species: Homo sapiens
Database: miEAA, miRTarBase mature

microRNAs (31):
- hsa-let-7a-3p
- hsa-let-7b-3p
- hsa-let-7b-5p
- hsa-let-7f-1-3p
- hsa-let-7f-2-3p
- hsa-miR-1-3p
- hsa-miR-1185-1-3p
- hsa-miR-1185-2-3p
- hsa-miR-1204
- hsa-miR-155-5p
- hsa-miR-300
- hsa-miR-381-3p
- hsa-miR-4659a-5p
- hsa-miR-4659b-5p
- hsa-miR-4666a-3p
- hsa-miR-4668-3p
- hsa-miR-4776-3p
- hsa-miR-4789-5p
- hsa-miR-501-5p
- hsa-miR-545-3p
- hsa-miR-548as-3p
- hsa-miR-5590-5p
- hsa-miR-6771-3p
- hsa-miR-6821-3p
- hsa-miR-6840-3p
- hsa-miR-6861-3p
- hsa-miR-7856-5p
- hsa-miR-8063
- hsa-miR-877-3p
- hsa-miR-885-3p
- hsa-miR-98-3p
